# Actin-depolymerising factor homology domain

Organism: Homo sapiens
Source: Harmonizome dataset InterPro Predicted Protein Domain Annotations
Set type: protein domain
Association: protein-protein domain associations by sequence similarity to domain signatures
Measurement: association by computational motif search

Genes (10):
- CFL1 (cofilin 1)
- CFL2 (cofilin 2)
- COTL1 (coactosin like F-actin binding protein 1)
- DBN1 (drebrin 1)
- DBNL (drebrin like)
- DSTN (destrin, actin depolymerizing factor)
- GMFB (glia maturation factor beta)
- GMFG (glia maturation factor gamma)
- TWF1 (twinfilin actin binding protein 1)
- TWF2 (twinfilin actin binding protein 2)

Link: https://www.ebi.ac.uk/interpro/entry/IPR002108
